Organism: Homo sapiens
Source: Harmonizome dataset Pathway Commons Protein-Protein Interactions
Set type: interacting protein
Association: protein-protein associations from low-throughput or high-throughput protein-protein interaction data
Measurement: association by data aggregation

Genes (39):
ASCC3 ATXN2L CMSS1 DDX10 DDX24 DDX47 FARS2 FRG1 G3BP2 GNL2 GPRASP2 LSM2 LSM4 LSM6 LSM7 MEPCE NAA38 NUFIP2 NUP214 NUP62 PPIH PRPF3 PRPF31 PRPF4 RNH1
RPF2 RPL22L1 RPL3L RRP15 SART3 SP1 SRBD1 TUT1 UBAP2 UBC UIMC1 USP10 VCP WDR36

Gene set: C3orf17
chromosome 3 open reading frame 17.  (NCBI Entrez Gene Database, 25871)
Link: http://www.ncbi.nlm.nih.gov/gene/25871
